Organism: Homo sapiens
Source: miEAA, NPInter mature

microRNAs (17):
- hsa-miR-4270
- hsa-miR-148b-3p
- hsa-miR-935
- hsa-miR-1299
- hsa-miR-486-3p
- hsa-miR-211-3p
- hsa-miR-2117
- hsa-miR-615-3p
- hsa-miR-7-2-3p
- hsa-miR-582-3p
- hsa-miR-4261
- hsa-miR-6866-3p
- hsa-miR-711
- hsa-miR-139-3p
- hsa-miR-1321
- hsa-miR-204-3p
- hsa-miR-875-3p

microRNA set: RFFL
